# Drug metabolism

Organism: Homo sapiens
Source: Enrichr library KEGG 2021 Human
Set type: genes taking part in a curated pathway
Resource: https://www.kegg.jp/

Genes (108):
ADH1A ADH1B ADH1C ADH4 ADH5 ADH6 ADH7 ALDH3A1 ALDH3B1 ALDH3B2 AOX1 CDA CES1 CES2 CMPK1 CYP1A2 CYP2A6 CYP2A7 CYP2B6 CYP2C19 CYP2C8 CYP2C9 CYP2D6 CYP2D7 CYP2E1
CYP3A4 CYP3A5 DPYD DPYS DUT FMO1 FMO2 FMO3 FMO4 FMO5 GMPS GSTA1 GSTA2 GSTA3 GSTA4 GSTA5 GSTK1 GSTM1 GSTM2 GSTM3 GSTM4 GSTM5 GSTO1 GSTO2 GSTP1
GSTT1 GSTT2 GSTT2B GUSB HPGDS HPRT1 IMPDH1 IMPDH2 ITPA MAOA MAOB MGST1 MGST2 MGST3 MPO NAT1 NAT2 NME1 NME1-NME2 NME2 NME3 NME4 NME6 NME7 RRM1
RRM2 RRM2B TK1 TK2 TPMT TYMP UCK1 UCK2 UCKL1 UGT1A1 UGT1A10 UGT1A3 UGT1A4 UGT1A5 UGT1A6 UGT1A7 UGT1A8 UGT1A9 UGT2A1 UGT2A2 UGT2A3 UGT2B10 UGT2B11 UGT2B15 UGT2B17
UGT2B28 UGT2B4 UGT2B7 UMPS UPB1 UPP1 UPP2 XDH
